mitral valve stenosis
Mus musculus, Alliance of Genome Resources disease annotations

A mitral valve disease that is characterized by the narrowing of the orifice of the mitral valve of the heart.

Identifier: DOID:1754
Synonyms: mitral stenoses; mitral stenosis; mitral valve stenoses
Parent terms: is a mitral valve disease
Evidence codes: IEA electronic annotation

Associated genes (1):
- Il10 (interleukin 10): marker via orthology, IEA based on IL10 (Hsa)
